Organism: Dictyostelium discoideum
Source: Gene Ontology annotations
Aspect: molecular function
Evidence codes: ISS sequence or structural similarity

Genes annotated directly (1):
- DDB_G0274833 (hypothetical protein): enables, ISS (has input erkA; has input erkB)

Further genes annotated to more specific terms (27):
- DDB_G0283625 (Mob1-like protein)
- DG1105 (armadillo-like helical domain-containing protein)
- gefH (Ras guanine nucleotide exchange factor)
- mobB (Mps1 binder-like protein)
- carA-1 (G-protein-coupled receptor)
- fray2
- DDB_G0302588 (RanBP2-type zinc finger)
- pdkA
- gefA (Ras guanine nucleotide exchange factor)
- rab1A (Rab GTPase)
- DDB_G0275277 (hypothetical protein)
- DDB_G0284307 (Mo25-like family protein)
- pdkB
- mobC (Mps1 binder-like protein)
- fray1
- atg17 (autophagy-related protein 17)
- cycK (hypothetical protein)
- lkb1
- cks1 (cyclin-dependent kinases regulatory subunit)
- pikA (phosphatidylinositol-4,5-diphosphate 3-kinase)
- rplp1B (60S acidic ribosomal protein P1 beta)
- mobA (Mps1 binder-like protein)
- carA-2 (G-protein-coupled receptor)
- gpaD (G-protein subunit alpha 4)
- rplP1 (60S acidic ribosomal protein P1)
- pkbA
- pikB (phosphatidylinositol-4,5-diphosphate 3-kinase)

GO term: kinase activator activity
Binds to and increases the activity of a kinase, an enzyme which catalyzes of the transfer of a phosphate group, usually from ATP, to a substrate molecule.
Identifier: GO:0019209
Parent terms: is a enzyme activator activity; is a kinase regulator activity
Child terms with annotated genes: protein kinase activator activity (27)
